# Kdm3b (KDM3B lysine (K)-specific demethylase 3B)

Organism: Mus musculus
Source: ChIP-Atlas target genes
Method: ChIP-seq peaks within 5 kb of the transcription start site, averaged over public experiments; at most 1,000 genes are listed

Genes ranked by mean peak score (27):
Tcstv3, Cldn34d, Oasl1, Brox, Aida, Kpna1, Cdh12, Vmn2r4, Asmt, Tmem125, Csf2ra, Il31ra, Abhd6, Or6c213, Zfp143, Wwox, Trim50, Lsm2, Vmn2r102, Ankar, Lima1, Dchs2, Sspn, Cyp2c40, Cyp2c69,
Hspa1l, Hspa1a
